# signaling pathway pertinent to the brain and nervous system

Organism: Homo sapiens
Source: Rat Genome Database Pathway Ontology annotations
Further genes annotated only to more specific terms: 467
Evidence codes: ISO sequence orthology

Those signaling pathways that are involved in or mediate the various aspects of nervous system and/or brain function.

Genes annotated directly (1):
- SRC (SRC proto-oncogene, non-receptor tyrosine kinase): ISO PMID:16600505

Identifier: PW:0000059
Parent terms: is a signaling pathway
Child terms with annotated genes: neuron-to-neuron signaling pathways (283); Reelin signaling pathway (32); altered signaling pathway pertinent to the brain and nervous system (11); thyroid hormone signaling pathway (1); neurotrophic factor signaling pathway (129); sensory system signaling pathway (81)
